Gene list: Cervical Cancer
Species: Homo sapiens
Database: Enrichr library GeDiPNet 2023
Set type: genes associated with a disease
Resource: http://gedipnet.bicnirrh.res.in/

Genes (41):
- APOBEC3B (apolipoprotein B mRNA editing enzyme catalytic subunit 3B)
- BIRC5 (baculoviral IAP repeat containing 5)
- CASP8 (caspase 8)
- CCND1 (cyclin D1)
- CDKN1B (cyclin dependent kinase inhibitor 1B)
- CLPTM1L (CLPTM1 like)
- COL11A2P1 (collagen type XI alpha 2 pseudogene 1)
- CTNNB1 (catenin beta 1)
- CXCR4 (C-X-C motif chemokine receptor 4)
- CYLD (CYLD lysine 63 deubiquitinase)
- EGFR (epidermal growth factor receptor)
- ERCC1 (ERCC excision repair 1, endonuclease non-catalytic subunit)
- EXOC1 (exocyst complex component 1)
- FGFR3 (fibroblast growth factor receptor 3)
- HES1 (hes family bHLH transcription factor 1)
- HLA-DPB1 (major histocompatibility complex, class II, DP beta 1)
- HLA-DPB2 (major histocompatibility complex, class II, DP beta 2 (pseudogene))
- HLA-DQA1 (major histocompatibility complex, class II, DQ alpha 1)
- HOTAIR (HOX transcript antisense RNA)
- JAK2 (Janus kinase 2)
- MIR501 (microRNA 501)
- MIR543 (microRNA 543)
- MTHFR (methylenetetrahydrofolate reductase)
- MTOR (mechanistic target of rapamycin kinase)
- MYC (MYC proto-oncogene, bHLH transcription factor)
- NOTCH1 (notch receptor 1)
- NOTCH2 (notch receptor 2)
- PIAS3 (protein inhibitor of activated STAT 3)
- POU4F1 (POU class 4 homeobox 1)
- RARB (retinoic acid receptor beta)
- SLC19A4P (solute carrier family 19 member 4, pseudogene)
- SRY (sex determining region Y)
- STAT3 (signal transducer and activator of transcription 3)
- STK11 (serine/threonine kinase 11)
- TERT (telomerase reverse transcriptase)
- TP63 (tumor protein p63)
- VEGFA (vascular endothelial growth factor A)
- WNT2 (Wnt family member 2)
- WNT5A (Wnt family member 5A)
- YY1 (YY1 transcription factor)
- ZNF667-AS1 (ZNF667 antisense RNA 1)
